Organism: Homo sapiens
Source: Enrichr library Rare Diseases AutoRIF ARCHS4 Predictions
Set type: genes associated with a disease
Resource: https://amp.pharm.mssm.edu/geneshot/

Genes (200):
TNFRSF14, PTPN6, RASSF5, NPL, AMPD3, GPSM3, LILRB1, RELB, CD53, ALOX5, FCER1G, MYO9B, MAN2B1, RAB7B, LACTB, TAP1, RNF149, DHX58, RHOG, IL6R, AOAH, NFKB2, OAS1, VAV1, PRKCD,
WAS, GPR132, CMPK2, TLR2, GRN, APOBR, CLEC7A, TCIRG1, SUSD6, CTSZ, FCGR2C, TNIP1, PARP10, C1QC, TLR4, IL10RA, PLEKHO1, AP5B1, THEMIS2, SLC43A2, NINJ1, CD14, TRIM25, GRAMD1A, LCP2,
ACSL1, HK3, STAB1, FCGRT, VASP, C5AR1, HCLS1, LILRB5, NCF1C, STXBP2, EMILIN2, LILRB3, SLC15A3, SOD2, OAS2, GPR84, IFNGR2, ADAM8, ELF4, CD4, LAPTM5, DDX60L, GBP2, CYBA, CCR5,
ITGAM, HLA-A, CASP5, CLEC4E, IRF5, CD274, IL1RN, PPP1R18, RELT, ARAP1, FCGR2B, LILRB4, ADGRE2, CCRL2, SLC2A6, TOM1, NCF1B, PILRA, PFKFB3, HLA-E, ELL, MMP19, SLAMF7, STAT5A, CEBPB,
ZC3H12A, SOCS3, PIK3AP1, LGALS9, SBNO2, LILRB2, RNF19B, TYMP, SQOR, IFIT2, CD40, PSAP, STAT6, PLEKHO2, NCF2, TLR1, TNFRSF1B, EHD1, NCF4, SPI1, NFKB1, FMNL1, ADORA2A, MYO1G, IFIT3,
PARP14, RPS6KA1, CTSS, LRRC25, CYTH4, PIK3R5, TBXAS1, IRF1, PLCB2, PLAUR, HELZ2, MX1, CD68, SMAP2, TRAF1, GMIP, NADK, TNFAIP8, SECTM1, MSC, IL27, SIRPA, ARRB2, NOD2, LCP1,
MPEG1, NCF1, HLA-B, CCR1, PARP12, LILRA6, FGR, ARHGAP30, EPSTI1, MYO1F, PTAFR, DOCK2, TYROBP, ITGAX, C3AR1, HCK, TICAM1, IL17RA, AQP9, OGFR, UNC93B1, CYTH1, FTL, EFHD2, IFI30,
LYN, OSCAR, TNFAIP2, SIGLEC9, MGAT1, TLR8, OASL, MX2, CSF1R, BCL3, WIPF1, NFKBIE, CD163, NCKAP1L, ARHGAP27, ADA2, LITAF, CSF2RB, CYBB, ICAM1, SIGLEC1, APOL6, STX11, NFAM1, PIM3

Gene list: Amyopathic dermatomyositis
